Organism: Mus musculus
Source: Mouse Genome Informatics, Mammalian Phenotype annotations of single-gene genotypes

Genes whose perturbation gives this phenotype (10):
- Arfip2 (ARF interacting protein 2): Arfip2<tm1d(EUCOMM)Wtsi>/Arfip2<tm1d(EUCOMM)Wtsi> PMID:38247505
- Col4a1 (collagen, type IV, alpha 1): Col4a1<tm1.1Ics>/Col4a1<tm1.1Ics> PMID:26260163; Col4a1<tm1.1Ics>/Col4a1<+> PMID:26260163
- Ddr1 (discoidin domain receptor family, member 1): Ddr1<tm1Wfv>/Ddr1<tm1Wfv> PMID:15200417
- Gt(ROSA)26Sor (gene trap ROSA 26, Philippe Soriano): Gt(ROSA)26Sor<tm3(tetO-Mir193)Arte>/Gt(ROSA)26Sor<+> PMID:23502960; Gt(ROSA)26Sor<tm3(tetO-Mir193)Arte>/Gt(ROSA)26Sor<tm3(tetO-Mir193)Arte> PMID:23502960
- Hprt1 (hypoxanthine phosphoribosyltransferase 1): Hprt1<tm1(Nphs1-CMIP)Dsah>/Hprt1<+> PMID:20484117
- Kirrel1 (kirre like nephrin family adhesion molecule 1): Kirrel1<tm1.2Geno>/Kirrel1<tm1.2Geno> PMID:27430022
- Magi2 (membrane associated guanylate kinase, WW and PDZ domain containing 2): Magi2<tm1.1Knis>/Magi2<tm1.1Knis> PMID:25108225; Magi2<tm1Key>/Magi2<tm1Key> PMID:25271328
- Myo9a (myosin IXa): Myo9a<em1Atuf>/Myo9a<+> PMID:33412162
- Nphs1 (nephrosis 1, nephrin): Nphs1<tm1.1Tbh>/Nphs1<tm1.1Tbh> PMID:27430022
- Rhpn1 (rhophilin, Rho GTPase binding protein 1): Rhpn1<tm1Ktry>/Rhpn1<tm1Ktry> PMID:25071083

Further genes annotated to more specific terms (6):
Cd151, Foxc2, Lmx1b, Nphs2, Podxl, Sgpl1

Phenotype: abnormal podocyte slit diaphragm morphology
any structural anomaly of the thin membrane that covers the podocyte filtration slit which allows small molecules such as water, glucose, and ionic salts to pass through while retaining larger macromolecules in the bloodstream
Identifier: MP:0008060
Parent terms: is a abnormal podocyte slit junction morphology
Child terms with annotated genes: absent podocyte slit diaphragm (9)
